Compound: HYDROFLUORIC ACID
Species: Homo sapiens
Database: DSigDB
Evidence: text mining of abstracts

Genes named with it (3):
- ISYNA1 (inositol-3-phosphate synthase 1): PMID 20657094, 19903729, 24605200, 23032240, 22379307, 22971913
- SALL1 (spalt like transcription factor 1): PMID 21594229, 23534013, 22414522, 23240109, 24411554, 24173254
- SERPINA6 (serpin family A member 6): PMID 24381230, 24464441, 21747332, 23010832, 21083510, 23892993
